# protein N-terminal-methionine acetyltransferase activity

Organism: Gallus gallus
Source: Gene Ontology annotations
Aspect: molecular function
Evidence codes: IEA electronic annotation

Catalysis of the reaction: acetyl-CoA + N-terminal L-methionyl-[protein] = CoA + H+ + N-terminal N(alpha)-acetyl-L-methionyl-[protein].

Genes annotated directly: enables, IEA (4):
NAA50, NAA20, NAA30, NAA60

Identifier: GO:0120518
Synonyms: peptide-methionine-alpha-N-acetyltransferase activity
Parent terms: is a protein-N-terminal amino-acid acetyltransferase activity
